Organism: Macaca mulatta
Source: Gene Ontology annotations
Aspect: biological process
Evidence codes: IEA electronic annotation

Genes annotated directly (2):
- CAPN10 (calpain 10): involved in, IEA
- RYR2 (ryanodine receptor 2): involved in, IEA

GO term: type B pancreatic cell apoptotic process
Any apoptotic process in a type B pancreatic cell, a cell located towards center of the islets of Langerhans that secretes insulin.
Identifier: GO:0097050
Synonyms: pancreatic B cell apoptosis; pancreatic beta cell apoptosis
Parent terms: is a epithelial cell apoptotic process
